resistance to chemicals: decreased (enniatin A1)
Saccharomyces cerevisiae S288C, Saccharomyces Genome Database phenotype annotations

Parent terms: is a resistance to chemicals: decreased

Genes whose perturbation gives this phenotype (72):
- ACB1 (long-chain fatty acid transporter ACB1): null, homozygous diploid, systematic mutation set PMID:24360837
- APM1 (Apm1p): null, homozygous diploid, systematic mutation set PMID:24360837
- ARF1 (Arf family GTPase ARF1): null, homozygous diploid, systematic mutation set PMID:24360837
- ARL1 (Arf family GTPase ARL1): null, homozygous diploid, systematic mutation set PMID:24360837
- ARL3 (Arf family GTPase ARL3): null, homozygous diploid, systematic mutation set PMID:24360837
- BRE5 (Bre5p): null, homozygous diploid, systematic mutation set PMID:24360837
- BST1 (Bst1p): null, homozygous diploid, systematic mutation set PMID:24360837
- CKA2 (casein kinase 2 catalytic subunit CKA2): null, homozygous diploid, systematic mutation set PMID:24360837
- CST6 (Cst6p): null, homozygous diploid, systematic mutation set PMID:24360837
- CUE1 (Cue1p): null, homozygous diploid, systematic mutation set PMID:24360837
- ENT5 (Ent5p): null, homozygous diploid, systematic mutation set PMID:24360837
- ERD1 (Erd1p): null, homozygous diploid, systematic mutation set PMID:24360837
- ERG5 (C-22 sterol desaturase): null, homozygous diploid, systematic mutation set PMID:24360837
- ERV14 (cornichon family protein): null, homozygous diploid, systematic mutation set PMID:24360837
- GDA1 (guanosine diphosphatase): null, homozygous diploid, systematic mutation set PMID:24360837
- GET3 (guanine nucleotide exchange factor GET3): null, homozygous diploid, systematic mutation set PMID:24360837
- GET4 (protein GET4): null, homozygous diploid, systematic mutation set PMID:24360837
- HUR1 (Hur1p): null, homozygous diploid, systematic mutation set PMID:24360837
- INP53 (phosphatidylinositol-3-/phosphoinositide 5-phosphatase INP53): null, homozygous diploid, systematic mutation set PMID:24360837
- IPT1 (inositolphosphotransferase): null, heterozygous diploid, systematic mutation set PMID:24360837; null, homozygous diploid, systematic mutation set PMID:24360837
- IRA2 (Ras GTPase activating protein IRA2): null, homozygous diploid, systematic mutation set PMID:24360837
- LAF1 (Laf1p): null, homozygous diploid, systematic mutation set PMID:24360837
- LAM1 (Lam1p): null, homozygous diploid, systematic mutation set PMID:24360837
- LRO1 (phospholipid:diacylglycerol acyltransferase): null, homozygous diploid, systematic mutation set PMID:24360837
- MAK10 (Mak10p): null, homozygous diploid, systematic mutation set PMID:24360837
- MAK3 (peptide alpha-N-acetyltransferase MAK3): null, homozygous diploid, systematic mutation set PMID:24360837
- MDY2 (Mdy2p): null, homozygous diploid, systematic mutation set PMID:24360837
- MIT1 (Mit1p): null, homozygous diploid, systematic mutation set PMID:24360837
- MOT3 (Mot3p): null, homozygous diploid, systematic mutation set PMID:24360837
- OSH3 (oxysterol-binding protein related protein OSH3): null, homozygous diploid, systematic mutation set PMID:24360837
- PDR1 (drug-responsive transcription factor PDR1): null, heterozygous diploid, systematic mutation set PMID:24360837
- PDR16 (phosphatidylinositol transporter): null, homozygous diploid, systematic mutation set PMID:24360837
- PDR3 (drug-responsive transcription factor PDR3): null, homozygous diploid, systematic mutation set PMID:24360837
- PEP12 (SNAP receptor PEP12): null, homozygous diploid, systematic mutation set PMID:24360837
- PEP8 (retromer subunit PEP8): null, homozygous diploid, systematic mutation set PMID:24360837
- PMR1 (Ca(2+)/Mn(2+)-transporting P-type ATPase PMR1): null, homozygous diploid, systematic mutation set PMID:24360837
- PSG1 (Psg1p): null, homozygous diploid, systematic mutation set PMID:24360837
- PTR2 (Ptr2p): null, homozygous diploid, systematic mutation set PMID:24360837
- RAV2 (Rav2p): null, homozygous diploid, systematic mutation set PMID:24360837
- RET2 (coatomer subunit delta): null, heterozygous diploid, systematic mutation set PMID:24360837
- RUD3 (Rud3p): null, homozygous diploid, systematic mutation set PMID:24360837
- SAM4 (S-adenosylmethionine-homocysteine S-methyltransferase SAM4): null, heterozygous diploid, systematic mutation set PMID:24360837
- SCS2 (phosphatidylinositol-binding protein SCS2): null, homozygous diploid, systematic mutation set PMID:24360837
- SEC23 (GTPase-activating protein SEC23): null, heterozygous diploid, systematic mutation set PMID:24360837
- SEC72 (Sec63 complex subunit SEC72): null, homozygous diploid, systematic mutation set PMID:24360837
- SET6 (Set6p): null, heterozygous diploid, systematic mutation set PMID:24360837
- SIP3 (Sip3p): null, homozygous diploid, systematic mutation set PMID:24360837
- SNF11 (Snf11p): null, homozygous diploid, systematic mutation set PMID:24360837
- SNF12 (Snf12p): null, heterozygous diploid, systematic mutation set PMID:24360837
- STB2 (Stb2p): null, heterozygous diploid, systematic mutation set PMID:24360837
- SUR1 (mannosylinositol phosphorylceramide synthase catalytic subunit SUR1): null, homozygous diploid, systematic mutation set PMID:24360837
- SWA2 (auxilin-like protein SWA2): null, homozygous diploid, systematic mutation set PMID:24360837
- SWI3 (Swi3p): null, heterozygous diploid, systematic mutation set PMID:24360837
- SYS1 (Sys1p): null, homozygous diploid, systematic mutation set PMID:24360837
- TAF1 (histone acetyltransferase): null, heterozygous diploid, systematic mutation set PMID:24360837
- VAM10 (Vam10p): null, homozygous diploid, systematic mutation set PMID:24360837
- VAN1 (Van1p): null, homozygous diploid, systematic mutation set PMID:24360837
- VID22 (Vid22p): null, heterozygous diploid, systematic mutation set PMID:24360837
- VPS29 (retromer subunit VPS29): null, homozygous diploid, systematic mutation set PMID:24360837
- VPS35 (retromer subunit VPS35): null, homozygous diploid, systematic mutation set PMID:24360837
- VPS5 (sorting nexin 1): null, homozygous diploid, systematic mutation set PMID:24360837
- VPS74 (Vps74p): null, homozygous diploid, systematic mutation set PMID:24360837
- YBL065W: null, heterozygous diploid, systematic mutation set PMID:24360837
- YDR203W: null, homozygous diploid, systematic mutation set PMID:24360837
- YER084W (uncharacterized protein): null, homozygous diploid, systematic mutation set PMID:24360837
- YER119C-A: null, homozygous diploid, systematic mutation set PMID:24360837
- YME2 (Yme2p): null, homozygous diploid, systematic mutation set PMID:24360837
- YOL050C: null, homozygous diploid, systematic mutation set PMID:24360837
- YOR1 (ATP-binding cassette transporter YOR1): null, heterozygous diploid, systematic mutation set PMID:24360837; null, homozygous diploid, systematic mutation set PMID:24360837
- YPP1 (Ypp1p): null, heterozygous diploid, systematic mutation set PMID:24360837
- YPR050C: null, homozygous diploid, systematic mutation set PMID:24360837
- YSP2 (Ysp2p): null, homozygous diploid, systematic mutation set PMID:24360837
